# mmu-miR-449c-5p

Organism: Mus musculus
Source: DIANA-TarBase v9

Targets supported by HITS-CLIP (7):
Dnmt1, Rrm1, Rnf111, Phf20l1, Msantd7, Pip4p2, Peg3
